FG syndrome
Homo sapiens, Enrichr library Rare Diseases AutoRIF Gene Lists

Set type: genes associated with a disease
Resource: https://amp.pharm.mssm.edu/geneshot/

Genes (26):
IGBP1 SP2 VCX MED12 MED13L FRMD7 EHMT2 COL4A5 G6PD STXBP1 CASK KAT6B KIT MID1 COIL ALAS2 PRKX L1CAM FMR1 FLNA MID2 SHANK3 ARX GLI3 ARC
YWHAE
